microRNA set: COPB2
Species: Homo sapiens
Database: miEAA, NPInter mature

microRNAs (20):
- hsa-miR-1256
- hsa-miR-190a-5p
- hsa-miR-190b-5p
- hsa-miR-199a-3p
- hsa-miR-199b-3p
- hsa-miR-299-3p
- hsa-miR-330-3p
- hsa-miR-337-3p
- hsa-miR-369-3p
- hsa-miR-374a-3p
- hsa-miR-374b-3p
- hsa-miR-4265
- hsa-miR-4289
- hsa-miR-4296
- hsa-miR-4310
- hsa-miR-4318
- hsa-miR-4322
- hsa-miR-452-3p
- hsa-miR-548c-3p
- hsa-miR-877-3p
